Organism: Mus musculus
Source: Gene Ontology annotations
Aspect: biological process
Evidence codes: IMP mutant phenotype

Genes annotated directly (2):
- Kif14 (kinesin family member 14): involved in, IMP PMID:23308235
- Dll1 (delta like canonical Notch ligand 1): involved in, IMP PMID:23688253

GO term: cerebellar Purkinje cell layer structural organization
The process that contributes to the act of creating the structural organization of the cerebellar Purkinje cell layer. This process pertains to the physical shaping of a rudimentary structure. The Purkinje cell layer lies just underneath the molecular layer of the cerebellar cortex. It contains the neuronal cell bodies of the Purkinje cells that are arranged side by side in a single layer. Candelabrum interneurons are vertically oriented between the Purkinje cells. Purkinje neurons are inhibitory and provide the output of the cerebellar cortex through axons that project into the white matter. Extensive dendritic trees from the Purkinje cells extend upward in a single plane into the molecular layer where they synapse with parallel fibers of granule cells.
Identifier: GO:0021693
Synonyms: cerebellar Purkinje cell layer structural organisation
Parent terms: is a anatomical structure arrangement; part of cerebellar Purkinje cell layer morphogenesis; part of cerebellar cortex structural organization
